Organism: Homo sapiens
Source: miEAA, MNDR precursor

microRNAs (141):
- hsa-mir-181b-2
- hsa-mir-135a-1
- hsa-mir-9-2
- hsa-mir-128-2
- hsa-mir-199a-2
- hsa-mir-509-1
- hsa-mir-1302-2
- hsa-mir-92a-2
- hsa-mir-133a-1
- hsa-mir-1972-1
- hsa-mir-151a
- hsa-mir-138-1
- hsa-mir-663a
- hsa-mir-92a-1
- hsa-mir-129-1
- hsa-mir-526a-1
- hsa-mir-1302-1
- hsa-mir-101-2
- hsa-mir-196a-2
- hsa-mir-329-2
- hsa-mir-519a-1
- hsa-mir-513a-2
- hsa-mir-153-1
- hsa-mir-378d-1
- hsa-mir-941-3
- hsa-let-7a-1
- hsa-mir-521-2
- hsa-mir-19b-1
- hsa-mir-548a-3
- hsa-mir-329-1
- hsa-mir-3179-3
- hsa-mir-548a-1
- hsa-let-7f-2
- hsa-mir-376a-1
- hsa-mir-7-1
- hsa-mir-550b-1
- hsa-mir-124-1
- hsa-mir-513a-1
- hsa-mir-451a
- hsa-mir-371a
- hsa-mir-103a-2
- hsa-mir-29b-1
- hsa-mir-1285-1
- hsa-mir-516a-1
- hsa-mir-509-3
- hsa-mir-1233-1
- hsa-mir-29b-2
- hsa-mir-378d-2
- hsa-mir-515-1
- hsa-mir-514a-2
- hsa-mir-16-2
- hsa-mir-1-1
- hsa-mir-128-1
- hsa-mir-526a-2
- hsa-mir-138-2
- hsa-mir-516b-1
- hsa-mir-486-1
- hsa-mir-1285-2
- hsa-mir-1302-4
- hsa-mir-1233-2
- hsa-mir-30c-2
- hsa-mir-450a-1
- hsa-mir-218-2
- hsa-mir-320d-1
- hsa-mir-3130-2
- hsa-mir-24-2
- hsa-mir-1184-1
- hsa-let-7a-2
- hsa-mir-941-4
- hsa-mir-519a-2
- hsa-mir-103b-1
- hsa-mir-1302-5
- hsa-mir-1302-7
- hsa-let-7f-1
- hsa-mir-19b-2
- hsa-mir-548d-2
- hsa-mir-203a
- hsa-mir-30c-1
- hsa-mir-550a-1
- hsa-mir-194-2
- hsa-mir-1302-6
- hsa-mir-521-1
- hsa-mir-26a-1
- hsa-mir-550a-2
- hsa-mir-9-1
- hsa-mir-1302-8
- hsa-mir-320b-1
- hsa-mir-7-3
- hsa-mir-181a-2
- hsa-mir-125b-1
- hsa-mir-1302-3
- hsa-mir-512-1
- hsa-mir-153-2
- hsa-mir-1-2
- hsa-mir-16-1
- hsa-mir-124-2
- hsa-mir-9-3
- hsa-mir-548d-1
- hsa-mir-181a-1
- hsa-mir-515-2
- hsa-mir-103b-2
- hsa-mir-105-2
- hsa-mir-376a-2
- hsa-mir-450a-2
- hsa-mir-516a-2
- hsa-mir-320c-2
- hsa-mir-512-2
- hsa-mir-514a-1
- hsa-mir-518a-2
- hsa-mir-320d-2
- hsa-mir-320b-2
- hsa-mir-550b-2
- hsa-mir-135a-2
- hsa-mir-181b-1
- hsa-mir-133a-2
- hsa-mir-509-2
- hsa-mir-196a-1
- hsa-mir-3179-2
- hsa-mir-103a-1
- hsa-mir-26a-2
- hsa-mir-516b-2
- hsa-mir-124-3
- hsa-mir-199a-1
- hsa-mir-24-1
- hsa-mir-518a-1
- hsa-mir-125b-2
- hsa-mir-320c-1
- hsa-mir-550a-3
- hsa-mir-664a
- hsa-mir-941-1
- hsa-mir-3179-1
- hsa-mir-105-1
- hsa-let-7a-3
- hsa-mir-548a-2
- hsa-mir-218-1
- hsa-mir-3130-1
- hsa-mir-101-1
- hsa-mir-194-1
- hsa-mir-7-2
- hsa-mir-129-2
- hsa-mir-514a-3

microRNA set: Liver Diseases Alcoholic
